Gene set: NCOR2 complex
Species: Homo sapiens
Database: Harmonizome dataset CORUM Protein Complexes
Link: http://mips.helmholtz-muenchen.de/genre/proj/corum/complexdetails.html?id=1505
Set type: protein complex
Association: protein-protein complex associations from curated complexes
Measurement: association by literature curation

Genes (7):
HDAC1, NCOR2, SIN3A, NCOR1, HDAC2, HDAC3, SAP30
